# regulation of neurogenesis (GO:0050767)

Organism: Caenorhabditis elegans
Source: WormEnrichr library GO Biological Process GeneRIF
Set type: genes linked to the term through PubMed papers that mention both

Genes (38):
- rpm-1 (E3 ubiquitin-protein ligase rpm-1)
- unc-37 (Transcription factor unc-37)
- lsy-22 (STI1 domain-containing protein)
- unc-116 (Kinesin heavy chain)
- unc-10 (Rab-3-interacting molecule unc-10)
- dma-1 (LRRCT domain-containing protein)
- mig-10 (Abnormal cell migration protein 10)
- hlh-3 (Helix-loop-helix protein 3)
- unc-73 (CRAL-TRIO domain-containing protein;DH domain-containing protein;Rho guanine nucleotide exchange factor 26;Triple functional domain protein)
- unc-3 (Transcription factor unc-3)
- abi-1 (SH3 domain-containing protein)
- cam-1 (Tyrosine-protein kinase receptor cam-1)
- hlh-2 (Helix-loop-helix protein hlh-2)
- unc-6 (Netrin unc-6)
- cdk-8 (Cyclin-dependent kinase 8)
- crml-1 (CARMIL pleckstrin homology domain-containing protein)
- syd-2 (Liprin-alpha)
- prkl-1 (LIM zinc-binding domain-containing protein)
- cfz-2 (Frizzled-2)
- dlk-1 (Mitogen-activated protein kinase kinase kinase dlk-1)
- ttx-3 (LIM/homeobox protein ttx-3)
- unc-62 (Homeobox protein unc-62)
- vang-1 (Vang-like protein)
- dsh-1 (DiSHevelled related)
- jmjd-1.2 (JmjC domain-containing protein;Lysine-specific demethylase 7 homolog)
- slt-1 (Slit homolog 1 protein)
- anc-1 (Calponin-homology (CH) domain-containing protein;KASH domain-containing protein;Nuclear anchorage protein 1)
- nhr-67 (Nuclear hormone receptor family member nhr-67)
- pak-1 (Serine/threonine-protein kinase pak-1)
- unc-86 (Transcription factor unc-86)
- lin-44 (Abnormal cell lineage protein 44)
- syd-1 (Rho GTPase-activating protein syd-1)
- enu-3.1 (ENhancer of Uncoordination)
- lin-17 (Frizzled-4)
- ire-1 (Serine/threonine-protein kinase;non-specific serine/threonine protein kinase)
- ref-1 (Regulator of fusion ref-1)
- unc-55 (Nuclear hormone receptor unc-55)
- rab-10 (Ras-related protein Rab-10)
